Transcription factor: FOXL2 (forkhead box L2)
Species: Homo sapiens
Database: ChEA3 tissue library, colon
Content: genes co-expressed with the factor in samples of this tissue

Co-expressed genes (300):
WNT6, PASD1, CST9, STRA6, PRR18, KRT74, DUXAP2, EN2, TBXT, PPME1, CALHM3, AC087762.1, FGF3, APEX2, KRT23, SLC48A1, RBP1, MRPS36P5, LIMS4, CRYGN, GLI3, NSMF, COL9A3, ISM1, FAM43B,
CD8B2, PRR20A, PRR20B, PRR20D, PRR20E, APCDD1, BTG4, PRR20C, RP11-19J5.1, LRRN4, RP11-125H8.1, ADRA1B, PADI3, KRT71, ASB4, KCNJ5, UROC1, TGM2, AC090018.1, ADRA2C, NGFR, LOXL4, SLC25A24P2, MAP7D2, NANOS1,
NELL2, KRT5, KLRG2, ACTN1, SP5, SLC16A6, ETV5, ERVMER34-1, LIMK1, CLSTN2, C1GALT1C1L, AFAP1L2, GSX1, ITGB5, IRAK1, EDARADD, RASL11B, RAD21L1, SMCO2, ALK, CHST13, SCN5A, ABTB3, PPFIBP1, FBXO17,
RASGRF1, TMEM163, LL0XNC01-116E7.1, RP11-989E6.13, MYH7B, SLC1A5, CNPY1, EIF5A2, SCML1, MAGEB6, RP11-69M1.1, SCRN1, CENPO, SMIM10, DKK4, SLC38A5, BMP7, ZDHHC9, SLC13A3, CHST11, NFE2L3, GAD1, PRAG1, SLC7A8, ANO4,
GJA3, MCM7, HOXC8, KIF26B, FGF20, DBH, KRT81, DHX33, KRT80, SYK, CHRND, SLC2A3, GPAA1P1, S100A3, AC004967.7, RP13-379L11.3, HPRT1, KLF14, ZNF849P, RASL10B, MOSPD1, KRT83, PDAP1, AC093616.4, CUL4B,
PIMREG, RP11-666A20.3, MUCL1, CACNG6, MYMK, CDK15, RINT1, SIGMAR1, JPH3, PSG1, RP11-485B17.5, PHTF2, CEACAMP7, TNNC1, TAF6, KIF4A, UPF3B, CLPTM1L, PSMC2, RP11-251G23.2, ZC3H11B, PSG10P, ETV4, ADAMTSL2, IGFL1P1,
AURKA, RBBP7, ATIC, FTSJ1, BCL2L1, EGR4, TNS4, LKAAEAR1, APOBEC3C, HCN2, OTOP1, AKAP14, GPX5, RP11-118M12.2, RCN1, AP1S2, KISS1, ANKRD2, CCDC3, SPATA19, OR7E163P, DAMA-236L13.19, CYP26A1, PCNAP4, PRR9,
METTL9, NAT16, GDF1, SMC4, ABCD1, RP11-73M18.2, SPTB, PDLIM4, EDAR, TOMM34, IMPDH1P4, TEX261, AC009237.17, AC009238.7, NMNAT2, CYTH3, HOXB8, SSX19P, RAP1AP, RUNX2, MSX1, PUS7, ANLN, AOPEP, HMMR,
TNP1, DNAJC2, CDKN3, MIR1915HG, CBS, EIF5A, WT1, PSG9, FOXRED2, SLC35G2, PADI1, RP11-305F5.2, CST5, DBF4, DDIAS, LGR6, E2F1, GRIK4, MBD3L1, HSPA12A, OSBPL3, OR7E19P, DEPDC7, SUSD4, PSG11,
PLXNA1, FOXM1, POLA2, POU3F1, PRPS1, CEP112, SPIN3, UTP14A, C17orf100, ANXA6, TGFBRAP1, LL0XNC01-116E7.5, NKD2, YWHAQ, CEACAMP8, PDZD2, LASP1, SMARCD1, YWHAE, PDE4D, LCN1, VAX2, POM121C, XPO7, LIMS1,
TRIP13, RP11-78F17.3, PLP2, FGF18, MBTPS2, SRPK2, SACK1D, SPANXN5, RP11-415I12.2, DCLK1, FAHD2B, MRGPRE, RP11-510P12.1, RP13-77O11.11, PFN2, CKAP2, RP11-216M21.4, AURKB, RAD51AP1, AC108868.3, RBM20, NONO, GPC1, EIF4H, TPX2,
SLC6A18, MED21, LAS1L, AIF1L, ADAMTS8, BMAL2, NAT14, S100A4, COPS3, WDR62, WFDC9, SWI5, RECQL, GMPS, SHOC1, COX6CP2, SPANXD, SAA1, PTPA, UBA2, SSB, PRKD3, TP53, DLK2, CYB5R2
